# chromosome

Organism: Xenopus laevis
Source: Gene Ontology annotations
Aspect: cellular component
Evidence codes: IDA direct assay; IEA electronic annotation; ISS sequence or structural similarity

A structure composed of a very long molecule of DNA and associated proteins (e.g. histones) that carries hereditary information.

Genes annotated directly (8):
- aurkb.L (aurora kinase B L homeolog): located in, IDA PMID:10996078; IEA
- birc5l.L (baculoviral IAP repeat-containing 5 like L homeolog): located in, ISS
- birc5l.S (baculoviral IAP repeat-containing 5 like S homeolog): located in, IDA PMID:12464631; IEA
- cdca8.L (cell division cycle associated 8 L homeolog): located in, IDA PMID:15260989
- cdca9.S (cell division cycle associated 9 S homeolog): located in, IDA PMID:15260989
- cip2a.L (cellular inhibitor of PP2A L homeolog): is active in, ISS | located in, IEA
- incenp.L (inner centromere protein L homeolog): located in, IDA PMID:10996078; IEA
- topbp1.L (DNA topoisomerase II binding protein 1 L homeolog): is active in, ISS | located in, IEA

Genes annotated directly: located in, IEA (275):
actr8.S, adnp.L, adnp.S, adprs.L, adprs.S, apex2.L, arglu1.S, atr.L, banf1.L, banf1.S, brca1.L, brd2.S, brd4.L, brd4.S, carm1.S, carm1l.L, cdc45.L, cdca5.L, cdca5.S, cenpt.L, chek1.L, chek1.S, ctps1.L, ctps1.S, ddb2.L,
ddi2.L, dmap1.L, dnmt1.L, dnmt1.S, dtl.L, dtl.S, ehmt1.L, ehmt2.L, eme1.L, eme2.L, ercc4.L, ercc5.L, ercc8.S, fbxo11.L, fbxo11.S, gins1.S, gins3.L, gins4.L, glyr1.L, glyr1.S, gtf2b.S, h1-0.L, h1-0.S, h1-8.S, h2ac1.S,
h2ac17.L, h2ac7.S, h2aj.S, h2ax.2.L, h2ax.2.S, h2ax.L, h2axl.S, h2az1.L, h2bc11.S, h3-3a.L, h3-5.L, h3-5.S, h3c14.L, h3c8.S, h4c1.L, hdac3.S, hdac8.L, helb.L, hells.L, hmces.L, hmgb1.L, hmgb1.S, hmgb2.L, hmgb2.S, hmgb3.L,
hmgb3.S, hpf1.L, htatsf1.S, ino80.L, ints6.L, ints6.S, ints8.S, jade1.L, jade1.S, kdm1a.L, kdm1b.L, kdm2b.L, kif4a.S, kmt5a.L, kmt5a.S, kmt5b.L, kmt5b.S, kmt5c.L, kmt5c.S, loxl2.L, loxl2.S, macroh2a1.L, macroh2a2.L, macroh2a2.S, mbd2.L,
mbd2.S, mbd3.S, mbd5.L, mbd5.S, mbtd1.L, mcm2.L, mcm2.S, mcm3.L, mcm3ap.L, mcm4.L, mcm4.S, mcm5.L, mcm5.S, mcm6.2.L, mcm7.L, mcm7.S, mdc1.L, mlh1.S, mms22l.L, mre11.L, msh2.L, msl2.L, msl2.S, msl3.L, mtus1.L,
nabp2.L, nabp2.S, nbn.L, ncapd2.S, ncapg.L, ncaph.L, ncaph.S, ncoa4.S, neil3.L, nelfe.L, nelfe.S, nfat5.L, nfat5.S, nol6.L, nono.L, npat.S, nsd1.L, nsd1.S, nsd2.L, nsd3.L, nsmce4a.L, nsmce4a.S, parp1.L, parp2.L, parp2.S,
parp3.L, pole2.L, polq.L, polr1b.L, polr2a.L, polr2a.S, ppp1r10.L, ppp1r10.S, prp4k.L, prp4k.S, pum3.L, pum3.S, pwp1.S, qser1.S, rad21.L, rad21.S, rad50.L, rad50.S, rbbp6.L, rbbp8.L, rbm19.L, rcc1.L, rcc2.L, recql5.L, rfc3.L,
ring1.L, ring1.S, rnf138.S, rnf2.L, rnf2.S, rnf8.L, samhd1.L, sephs1.L, setd1a.L, setd1a.S, setd1b.L, setd1b.S, setd2.L, setd5.L, setd7.L, setdb1.L, setdb1.S, setdb2.S, setmar.L, sin3a.L, sin3a.S, smarca2.L, smarcad1.S, smc1a.L, smc1a.S,
smc1b.L, smc2.L, smc3.L, smc3.S, smc4.L, smc5.S, smc6.L, smchd1.L, spo11.S, sprtn.S, ssrp1.S, stag1.L, stag1.S, stag2.L, stag2.S, supt16h.L, supt16h.S, suv39h1.L, suv39h2.L, sycp2l.L, sycp2l.S, tada2a.L, tasor.S, terf2ip.L, tet2.L,
tet2.S, tet3.L, tet3.S, tgm2.L, tgm2.S, tonsl.L, top1.2.S, top1.L, top3a.L, tox.L, tox.S, tox2.L, tox2.S, tox3.L, tox3.S, tox4.L, tox4.S, traip.L, trim37.L, trim37.S, ubap2.L, ubap2.S, ubap2l.S, ubqln1.L, ubqln1.S,
ubqln4.L, ubqln4.S, ubr2.S, uhrf1.S, usp7.L, usp7.S, uvssa.L, wapl.L, wapl.S, wdr82.L, wdr82.S, xrcc1.L, xrcc4.L, xrcc5.L, zbtb38.L, zbtb38.S, zeb2.S, zmcm3.L, zmynd11.L, zmynd11.S, zmynd8.S, znf143.S, znf208.L, znf229.L, znf830.S

Genes annotated directly: located in, ISS; IEA (10):
h2ax.S, gtf2b.L, hormad1.S, rad51.S, fmr1.S, llph.S, rad51.L, fmr1.L, incenp.S, aurkb.S

Further genes annotated to more specific terms (279):
spdl1.S, actr3.L, rpa1.L, rbmx.S, spc25.L, orc6.L, arpc5.L, atrx.L, nr4a1.L, mis12.L, cenpp.L, dsn1.L, pole.L, seh1l.S, rangap1.S, baz2a.L, ppp2cal.S, sfr1.L, daxx.L, tinf2.L, anapc16.L, h1-6.L, msl1.S, tnks2.S, bub1b.L,
hmga2.L, dhx36.L, mcrs1.S, hmgn1.L, pcgf2.L, smarcc1.L, dclre1b.L, apc.L, oip5.L, srcap.S, h1-10.S, bend3.L, pnkp.S, bcl11b.S, rpa2.L, supt7l.L, dhx9.L, baz1a.S, ino80e.L, nsmce2.L, prim1.S, sgf29.S, ctc1.S, cenpu.L, mad1l1.L,
supt20h.S, recql4.L, birc5.L, sirt6.L, tada2b.L, arpc2.L, lrwd1.L, hmgn2.L, meaf6.S, shoc1.L, kat14.L, bcl11a.S, hmgn2.S, sirt7.L, mau2.S, ep300.L, rbbp4.S, xpa.L, slx1a.L, mis12.S, smarcc2.L, nuf2.L, ska2.L, eny2.S, ndc80.L,
terf2.S, chtf8.L, sirt6.S, ino80e.S, znf207.S, ino80b.S, mis18a.S, nsmce1.L, kat5.L, smarcc2.S, msl1.L, cep57l1.L, sall4.L, supt20h.L, acd.L, supt3h.L, ing3.S, supt7l.S, bcl11a.L, anp32e.L, ep400.L, ppp2cb.S, cenpa.L, spc24.L, tipin.L,
XB5731801.S, sall1.L, epc2.L, seh1l.L, sf3b1.S, rad9b.L, kat7.L, tp53bp1.L, smg6.L, knstrn.L, h1-8.L, dscc1.L, ten1.L, dr1.L, bend3.S, hmgn3.L, pax6.S, cenph.L, hmgn3.S, smarca5.S, pold2.L, hmbox1.S, pot1.L, arpc1a.S, cenpc.L,
rec8.L, nfrkb.L, kansl3.L, taf6l.S, pcgf2.S, sgo1.L, bub3.L, cpsf6.S, nsl1.L, sos1.L, actr3.S, baz1b.S, bcl11b.L, parpbp.L, tert.L, cenpl.S, rnf212b.L, tada2b.S, prim2.S, arid1b.L, tada1.L, cenps.L, rad9a.L, epc1.S, rad17.L,
pola1.S, orc4.L, bub1.L, nuf2.S, pold3.L, kat6a.S, pold1.L, pole3.L, uvrag.S, chtf18.L, vcp.S, cdca8.S, mis18a.L, meaf6.L, pax6.L, kif2c.S, epc2.S, ep300.S, ctr9.S, zw10.S, rsf1.S, abtb3.L, skic3.L, sall1.S, cops9.S,
crebbp.L, sgo2.L, plk1.S, cenpk.L, cbx1.S, bub3.S, zzz3.S, dhx36.S, zzz3.L, suv39h1.S, rbbp7.L, terf2.L, ska2.S, syce2.L, baz1a.L, bptf.L, ngdn.L, stn1.S, skic8.L, kansl2.L, srcap.L, cenpn.L, smarca5.L, cenpm.L, kansl2.S,
smarcb1.S, rbbp4.L, hmgn1.S, arpc5l.L, cbx3.S, eny2.L, orc5.L, sf3b1.L, acd.S, klhdc3.L, fignl1.L, cbx1.L, sgo2.S, taf12.L, cenpo.L, mrgbp.L, phf10.S, zwilch.S, mcrs1.L, hmbox1.L, arpc3.L, ska3.L, cecr2.S, smarcd1.L, cbx5.L,
ncapd3.L, bptf.S, spdl1.L, actl6a.S, wrn.L, cbx3.L, uvrag.L, rnf168.L, terf1.L, smarcd1.S, orc3.S, rfc1.L, pmf1.L, ruvbl1.S, yeats2.L, taf6.L, cenpf.L, slx4.L, kansl1l.L, hmga2.S, smarcb1.L, shprh.S, kansl1.S, ruvbl2.L, atxn7l3.L,
mecp2.S, rnf8.S, ndc80.S, cenpn.S, baz1b.L, birc5.S, orc2.S, smarcd3.S, pelp1.L, arid1b.S, zw10.L, crebbp.S, taf12.S, XB5900552.L, dctn1.L, rif1.S, ccnb1ip1.L, rpa2.S, ing3.L, atxn7l3.S, cbx5.S, telo2.L, hus1.L, dr1.S, donson.L,
suv39h2.S, ppp2ca.S, cenpe.L, tnks.S

Identifier: GO:0005694
Parent terms: is a intracellular membraneless organelle
Child terms with annotated genes: nuclear chromosome (63); chromatin (217); condensed chromosome (58); condensin complex (4); origin recognition complex (6); replication fork (18); cohesin complex (9); Rad17 RFC-like complex (1); Ctf18 RFC-like complex (2); site of DNA damage (25); chromosomal region (138)
